Disease: Keshan disease
Species: Caenorhabditis elegans
Database: Alliance of Genome Resources disease annotations
Description: A nutritional deficiency that is disease characterized by a cardiomyopathy secondary to selenium deficiency.
Identifier: DOID:0050083
Parent terms: is a cardiomyopathy; is a nutritional deficiency disease; is a Enterovirus Infections
Evidence codes: IEA electronic annotation

Associated genes (39):
- cyp-33D1 (CYtochrome P450 family): marker via orthology, IEA based on CYP2C19 (Hsa)
- cyp-34A6 (CYtochrome P450 family): marker via orthology, IEA based on CYP2C19 (Hsa)
- cyp-35D1 (putative cytochrome P450 cyp-35D1): marker via orthology, IEA based on CYP2C19 (Hsa)
- cyp-35A3 (CYtochrome P450 family): marker via orthology, IEA based on CYP2C19 (Hsa)
- cyp-33C4 (CYtochrome P450 family): marker via orthology, IEA based on CYP2C19 (Hsa)
- cyp-33C9 (CYtochrome P450 family): marker via orthology, IEA based on CYP2C19 (Hsa)
- cyp-35A4 (CYtochrome P450 family): marker via orthology, IEA based on CYP2C19 (Hsa)
- cyp-35B3 (CYtochrome P450 family): marker via orthology, IEA based on CYP2C19 (Hsa)
- cyp-33C7 (CYtochrome P450 family): marker via orthology, IEA based on CYP2C19 (Hsa)
- cyp-33C2 (CYtochrome P450 family): marker via orthology, IEA based on CYP2C19 (Hsa)
- cyp-33C6 (CYtochrome P450 family): marker via orthology, IEA based on CYP2C19 (Hsa)
- cyp-33E1 (CYtochrome P450 family): marker via orthology, IEA based on CYP2C19 (Hsa)
- cyp-35A5 (CYtochrome P450 family): marker via orthology, IEA based on CYP2C19 (Hsa)
- cyp-33C1 (CYtochrome P450 family): marker via orthology, IEA based on CYP2C19 (Hsa)
- gpx-3 (Glutathione peroxidase 3): implicated via orthology, IEA based on GPX1 (Hsa)
- cyp-35C1 (CYtochrome P450 family): marker via orthology, IEA based on CYP2C19 (Hsa)
- cyp-33C12 (CYtochrome P450 family): marker via orthology, IEA based on CYP2C19 (Hsa)
- cyp-34A9 (CYtochrome P450 family): marker via orthology, IEA based on CYP2C19 (Hsa)
- cyp-35A1 (CYtochrome P450 family): marker via orthology, IEA based on CYP2C19 (Hsa)
- cyp-33A1 (CYtochrome P450 family): marker via orthology, IEA based on CYP2C19 (Hsa)
- cyp-33C11 (CYtochrome P450 family): marker via orthology, IEA based on CYP2C19 (Hsa)
- dach-1 (CYtochrome P450 family): marker via orthology, IEA based on CYP2C19 (Hsa)
- cyp-33D3 (CYtochrome P450 family): marker via orthology, IEA based on CYP2C19 (Hsa)
- cyp-35B2 (CYtochrome P450 family): marker via orthology, IEA based on CYP2C19 (Hsa)
- cyp-33B1 (CYtochrome P450 family): marker via orthology, IEA based on CYP2C19 (Hsa)
- cyp-33C3 (CYtochrome P450 family): marker via orthology, IEA based on CYP2C19 (Hsa)
- cyp-35B1 (CYtochrome P450 family): marker via orthology, IEA based on CYP2C19 (Hsa)
- cyp-33C5 (CYtochrome P450 family): marker via orthology, IEA based on CYP2C19 (Hsa)
- cyp-35A2 (CYtochrome P450 family): marker via orthology, IEA based on CYP2C19 (Hsa)
- cyp-34A5 (CYtochrome P450 family): marker via orthology, IEA based on CYP2C19 (Hsa)
- cyp-34A7 (CYtochrome P450 family): marker via orthology, IEA based on CYP2C19 (Hsa)
- cyp-34A1 (CYtochrome P450 family): marker via orthology, IEA based on CYP2C19 (Hsa)
- cyp-23A1 (CYtochrome P450 family): marker via orthology, IEA based on CYP2C19 (Hsa)
- cyp-36A1 (putative cytochrome P450 CYP36A1): marker via orthology, IEA based on CYP2C19 (Hsa)
- cyp-33C8 (CYtochrome P450 family): marker via orthology, IEA based on CYP2C19 (Hsa)
- cyp-33E2 (CYtochrome P450 family): marker via orthology, IEA based on CYP2C19 (Hsa)
- cyp-34A10 (CYtochrome P450 family): marker via orthology, IEA based on CYP2C19 (Hsa)
- cyp-34A8 (CYtochrome P450 family): marker via orthology, IEA based on CYP2C19 (Hsa)
- cyp-34A2 (CYtochrome P450 family): marker via orthology, IEA based on CYP2C19 (Hsa)
